Organism: Saccharomyces cerevisiae S288C
Source: Gene Ontology annotations
Aspect: biological process
Evidence codes: IDA direct assay

Genes annotated directly (1):
- SEC1 (Sec1p): involved in, IDA PMID:15466482

Further genes annotated to more specific terms (3):
- SED5 (t-SNARE syntaxin)
- SLY1 (syntaxin-binding protein)
- VPS45 (Vps45p)

GO term: positive regulation of vesicle fusion
Any process that activates or increases the frequency, rate or extent of vesicle fusion.
Identifier: GO:0031340
Synonyms: up regulation of vesicle fusion; up-regulation of vesicle fusion; upregulation of vesicle fusion
Parent terms: is a positive regulation of organelle organization; is a regulation of vesicle fusion; is a positive regulation of transport
Regulates: positively regulates vesicle fusion
Child terms with annotated genes: positive regulation of SNARE complex assembly (3)
